Organism: Homo sapiens
Source: Harmonizome dataset ENCODE Transcription Factor Binding Site Profiles (part 3 of 3)
Set type: transcription factor binding site profile
Association: gene-transcription factor binding site profile associations by binding of transcription factor near transcription start site of gene in cell line
Measurement: transcription factor DNA-binding by ChIP-seq

Genes, continued:
PRMT5 PRMT7 PRND PRNT PROB1 PROKR1 PROSER2 PROX1 PRP4K PRPF18 PRPF38A PRPF38B PRPF4 PRPF40A PRPF40B PRPF6 PRPH PRPS1 PRPSAP1 PRR14 PRR14L PRR16 PRR5 PRR5-ARHGAP8 PRR7
PRRC2C PRRT1 PRRT2 PRRX1 PRRX2 PRSS12 PRSS23 PRSS27 PRSS30P PRSS33 PRSS35 PRSS48 PRSS50 PRSS56 PRTFDC1 PRTG PRUNE1 PRXL2C PSAP PSAT1 PSCA PSD3 PSEN2 PSENEN PSG1
PSG10P PSG11 PSG2 PSG3 PSG4 PSG5 PSG6 PSG9 PSMA1 PSMA4 PSMA7 PSMB3 PSMB4 PSMB7 PSMB8 PSMC3IP PSMC4 PSMC5 PSMD1 PSMD11 PSMD3 PSMD6 PSMD8 PSMD9 PSME3IP1
PSMF1 PSMG2 PSMG3 PSMG4 PSORS1C2 PSRC1 PSTK PSTPIP2 PTBP3 PTCD3 PTDSS2 PTEN PTGDS PTGER1 PTGER4 PTGES3 PTGR1 PTGR2 PTGS2 PTH2 PTH2R PTHLH PTK2 PTK6 PTMA
PTMS PTP4A1 PTP4A2 PTPN1 PTPN11 PTPN13 PTPN14 PTPN18 PTPN21 PTPN6 PTPN7 PTPN9 PTPRA PTPRCAP PTPRD PTPRE PTPRF PTPRJ PTPRK PTPRM PTPRS PTPRT PTPRU PTRHD1 PUDP
PUM2 PUS7 PUS7L PUSL1 PVRIG PVT1 PWP2 PWWP2A PWWP2B PXDC1 PXDN PXDNL PXK PXN PXT1 PXYLP1 PYCARD PYGB PYGO1 PYGO2 PYM1 PYROXD1 PYROXD2 QDPR QPCT
QPCTL QRFP QRICH1 QSER1 QSOX1 QTMAN QTRT1 R3HCC1 R3HDM1 RAB10 RAB11A RAB11FIP1 RAB11FIP2 RAB11FIP3 RAB11FIP5 RAB12 RAB13 RAB14 RAB15 RAB1A RAB1B RAB21 RAB23 RAB24 RAB27A
RAB2B RAB31 RAB32 RAB33B RAB34 RAB3A RAB3IP RAB40C RAB43 RAB4A RAB5IF RAB6A RAB8A RAB8B RAB9A RABAC1 RABEP1 RABGGTA RABIF RABL6 RAC1 RAC3 RAD1 RAD21 RAD21-AS1
RAD51D RAD51L3-RFFL RAD52 RAD54B RADIL RAET1G RAI1 RAI14 RALB RALBP1 RALGAPA1 RALGAPB RALGDS RALGPS2 RALY RAMP1 RAN RANBP1 RANBP10 RANBP17 RANBP2 RANBP9 RANGAP1 RAP1GAP RAP2A
RAP2B RAP2C RAPGEF1 RAPGEF3 RAPGEF6 RAPH1 RARRES1 RARS1 RARS2 RASA4CP RASAL2 RASD1 RASEF RASGEF1B RASGEF1C RASGRF2 RASGRP1 RASGRP2 RASIP1 RASL11A RASL11B RASSF3 RASSF5 RASSF8 RAVER1
RAVER2 RAX RB1 RB1CC1 RBBP5 RBBP6 RBCK1 RBFA RBIS RBL1 RBM10 RBM15 RBM15B RBM17 RBM18 RBM19 RBM22 RBM24 RBM3 RBM34 RBM38 RBM39 RBM4 RBM45 RBM46
RBM47 RBM48 RBM4B RBM8A RBMS3 RBPJ RBPJL RBPMS RCAN2 RCC2 RCCD1 RCN2 RCOR1 RCOR2 RCOR3 RCVRN RDH10 RDH5 RDX REEP2 REEP4 REEP5 REL RELCH RELL2
RELN RELT REPS1 RERE RERG RESF1 REST RET RETREG2 RETREG3 REV1 REX1BD REXO1 REXO2 RFC2 RFESD RFFL RFK RFT1 RFX3 RFX7 RFX8 RFXAP RGCC RGL2
RGMA RGMB RGPD5 RGPD8 RGS10 RGS2 RGS20 RGS3 RGS4 RGS7BP RGS9 RHBDD2 RHBDD3 RHBDF1 RHBDL1 RHBDL3 RHCG RHEB RHEBL1 RHNO1 RHOBTB3 RHOC RHOF RHOG RHOJ
RHOQ RHOT1 RHOT2 RHOV RHPN2 RIC8A RICTOR RIDA RIF1 RIGI RILP RILPL1 RIMS1 RIN1 RIN2 RINT1 RIOK1 RIPK4 RIPOR2 RIPOR3 RIT1 RLF RLIM RMC1 RMDN1
RMI1 RMRP RNASE7 RNASE8 RNASEH2C RND2 RND3 RNF112 RNF122 RNF123 RNF126 RNF135 RNF139 RNF141 RNF144A RNF146 RNF150 RNF152 RNF187 RNF2 RNF207 RNF213 RNF214 RNF215 RNF216
RNF216P1 RNF217-AS1 RNF224 RNF24 RNF32 RNF32-DT RNF39 RNF41 RNF43 RNF44 RNF7 RNLS RNMT RNPEP RNPEPL1 RNU4ATAC RNU5D-1 RNU5E-1 RO60 ROBO2 ROBO3 ROBO4 ROCK2 ROGDI ROM1
ROMO1 ROR1 ROR2 RORA RP2 RP9 RP9P RPAP2 RPAP3 RPGR RPGRIP1L RPIA RPL10 RPL10A RPL11 RPL13 RPL13A RPL13AP5 RPL15 RPL18 RPL18A RPL22L1 RPL23A RPL24 RPL26
RPL26L1 RPL27 RPL27A RPL30 RPL32 RPL32P3 RPL35 RPL36 RPL36A RPL36A-HNRNPH2 RPL36AL RPL38 RPL39 RPL39L RPL41 RPL5 RPL7 RPL7A RPLP0 RPN2 RPP14 RPP25 RPP25L RPP30 RPP40
RPRD1A RPRM RPRML RPS10 RPS10-NUDT3 RPS14 RPS15 RPS16 RPS17 RPS19 RPS19BP1 RPS2 RPS20 RPS21 RPS26 RPS27L RPS28 RPS29 RPS3A RPS4X RPS6KA1 RPS6KA5 RPS6KA6 RPSA RPUSD2
RRAD RRAGA RRAGB RRBP1 RREB1 RRH RRM1 RRM2 RRP1 RRP12 RRP1B RRP8 RRP9 RRS1 RSAD1 RSBN1L RSF1 RSKR RSL24D1 RSPH3 RSPH4A RSPH6A RSPO2 RSPRY1 RSRP1
RTCB RTKN RTL10 RTL5 RTL6 RTL8A RTL9 RTN2 RTN3 RTN4 RTN4R RTN4RL1 RTN4RL2 RTP3 RUBCN RUFY2 RUFY4 RUNDC1 RUNX1T1 RUNX3 RUSC1-AS1 RUSC2 RUVBL2 RWDD3 RWDD4
RXFP3 RXRA RYBP RYR2 S100A1 S100A14 S100A16 S100A3 S1PR1 S1PR2 SAA3P SAAL1 SACK1D SACK1H SACM1L SAE1 SALL4 SAMD1 SAMD10 SAMD11 SAMD15 SAMD4A SAMD4B SAMD5 SAMD8
SANBR SAP25 SARAF SARS2 SAT1 SATB2 SATL1 SAXO4 SAXO5 SBDS SBDSP1 SBF1 SBK2 SCAF11 SCAF4 SCAF8 SCAI SCAMP1 SCAMP3 SCAND1 SCAND3 SCAP SCARA5 SCARF2 SCARNA11
SCARNA13 SCARNA16 SCARNA2 SCARNA20 SCG2 SCGB1C1 SCGB2A1 SCMH1 SCML2 SCN2A SCN3A SCN5A SCN8A SCNM1 SCNN1A SCNN1G SCO1 SCO2 SCRIB SCRN2 SCUBE2 SDC1 SDC2 SDF2L1 SDF4
SDHA SDHAF2 SDHAF3 SDHC SDHD SDK1 SDK2 SEC11A SEC13 SEC14L1 SEC14L5 SEC22C SEC24B SEC24B-AS1 SEC24D SEC31A SEC31B SEC61A2 SEC61B SEC61G SEC62 SECISBP2 SECISBP2L SEH1L SEL1L3
SELENOM SELENON SELENOS SELENOT SELL SEMA3A SEMA3C SEMA3F SEMA3G SEMA4C SEMA5A SEMA5B SEMA6A SEMA6B SENP3 SENP3-EIF4A1 SENP7 SEPHS2 SEPT5-GP1BB SEPTIN11 SEPTIN2 SEPTIN4 SEPTIN6 SEPTIN7 SEPTIN7P2
SEPTIN7P9 SEPTIN9 SERF2 SERF2-C15ORF63 SERGEF SERHL2 SERPINA7 SERPINB1 SERPINE1 SERPINE2 SERPINH1 SERTAD1 SERTAD2 SERTAD3 SESN1 SETBP1 SETD1A SETD1B SETD2 SETD3 SETD6 SETD7 SETDB2 SEZ6L2 SF1
SF3A2 SF3A3 SF3B6 SFI1 SFMBT1 SFMBT2 SFN SFPQ SFR1 SFRP4 SFT2D3 SFTPA1 SFTPA2 SFXN2 SFXN3 SFXN5 SGCD SGCE SGCZ SGF29 SGK1 SGMS1 SGMS2 SGO2 SGPL1
SGPP1 SGSM2 SGSM3 SGTA SH2B1 SH2B2 SH2B3 SH2D2A SH2D3A SH2D4A SH2D4B SH2D5 SH3BGR SH3BGRL3 SH3BP4 SH3GL1 SH3GL3 SH3GLB1 SH3GLB2 SH3KBP1 SH3PXD2A SH3PXD2B SH3RF1 SH3RF3 SHARPIN
SHB SHBG SHC1 SHC3 SHC4 SHISA3 SHLD2 SHOC2 SHPK SHROOM1 SHTN1 SIAH2 SIDT2 SIGLECL1 SIK1 SIK2 SIK3 SIKE1 SIL1 SINHCAF SIPA1 SIRAL2 SIRT1 SIRT4 SIRT5
SIX5 SKA3 SKI SKIC3 SKIL SLAIN2 SLC10A3 SLC11A2 SLC12A2 SLC12A5 SLC12A6 SLC12A9 SLC13A5 SLC14A1 SLC14A2 SLC15A4 SLC16A1 SLC16A12 SLC16A14 SLC16A2 SLC16A4 SLC16A6 SLC16A9 SLC17A5 SLC18A1
SLC18B1 SLC19A1 SLC19A2 SLC1A4 SLC20A1 SLC22A11 SLC22A17 SLC22A23 SLC22A4 SLC23A3 SLC25A1 SLC25A10 SLC25A15 SLC25A17 SLC25A19 SLC25A22 SLC25A23 SLC25A24 SLC25A27 SLC25A36 SLC25A37 SLC25A38 SLC25A4 SLC25A40 SLC25A42
SLC25A44 SLC25A45 SLC25A48 SLC25A5 SLC25A5-AS1 SLC25A51 SLC25A6 SLC26A2 SLC26A5 SLC26A6 SLC27A2 SLC27A4 SLC28A2 SLC29A2 SLC29A3 SLC2A1 SLC2A10 SLC2A11 SLC2A13 SLC2A3 SLC2A4 SLC2A4RG SLC2A8 SLC30A1 SLC30A3
SLC30A4 SLC30A5 SLC30A9 SLC31A2 SLC32A1 SLC33A1 SLC33A2 SLC34A1 SLC35A1 SLC35B1 SLC35B2 SLC35B4 SLC35C1 SLC35D1 SLC35E2B SLC35E4 SLC35F1 SLC35G2 SLC36A1 SLC36A4 SLC37A2 SLC37A3 SLC37A4 SLC38A10 SLC38A11
SLC38A2 SLC38A4 SLC38A5 SLC39A1 SLC39A13 SLC39A14 SLC39A6 SLC39A8 SLC43A2 SLC44A1 SLC44A3 SLC46A3 SLC48A1 SLC4A1AP SLC4A2 SLC4A8 SLC4A9 SLC50A1 SLC5A10 SLC5A3 SLC5A5 SLC60A1 SLC60A2 SLC61A1 SLC66A1LP
SLC66A2 SLC66A3 SLC6A15 SLC6A17 SLC6A4 SLC6A6 SLC6A8 SLC6A9 SLC7A1 SLC7A2 SLC7A5P2 SLC7A6 SLC7A6OS SLC7A7 SLC9A1 SLC9A4 SLC9A5 SLC9A7 SLC9A8 SLC9C1 SLCO3A1 SLCO4A1 SLFN12 SLFN5 SLFNL1
SLIRP SLIRP-OT1 SLIT3 SLITRK2 SLITRK3 SLITRK5 SLITRK6 SLK SLMO2-ATP5E SLTM SMAD3 SMAD4 SMAD7 SMAGP SMARCA1 SMARCC1 SMARCC2 SMARCD1 SMCHD1 SMCO4 SMCR5 SMG5 SMG7 SMG7-AS1 SMIM11
SMIM12 SMIM13 SMIM15 SMIM29 SMIM3 SMIM5 SMIM7 SMIM8 SMNDC1 SMOC1 SMPD2 SMPD4 SMPDL3A SMPDL3B SMS SMTN SMTNL2 SMYD3 SMYD5 SNAI1 SNAI2 SNAI3 SNAP29 SNAPC1 SNAPC3
SNAPC4 SNAPC5 SNAPIN SNAR-C4 SNAR-E SNAR-F SNAR-G1 SNAR-G2 SNCAIP SNCB SNHG10 SNHG11 SNHG12 SNHG20 SNHG28 SNHG32 SNHG5 SNHG7 SNHG9 SNORA13 SNORA16A SNORA17A SNORA17B SNORA24 SNORA33
SNORA3A SNORA44 SNORA6 SNORA61 SNORA64 SNORA70 SNORA71D SNORA71E SNORA78 SNORA7A SNORA80B SNORA84 SNORD100 SNORD101 SNORD111B SNORD124 SNORD126 SNORD12B SNORD12C SNORD139 SNORD1C SNORD24 SNORD36A SNORD36C SNORD42B
SNORD48 SNORD4A SNORD50A SNORD50B SNORD52 SNORD54 SNORD60 SNORD68 SNORD8 SNORD83A SNORD83B SNRK SNRNP35 SNRNP40 SNRPC SNRPD1 SNRPD2 SNRPE SNRPF SNRPG SNTA1 SNTG1 SNUPN SNW1 SNX1
SNX11 SNX13 SNX14 SNX15 SNX17 SNX18 SNX19 SNX2 SNX25 SNX3 SNX30 SNX33 SNX5 SNX7 SNX9 SOAT1 SOBP SOCS1 SOCS2 SOCS3 SOCS4 SOCS5 SOCS6 SOD2 SOD3
SORCS2 SORCS3 SORL1 SORT1 SOS1 SOS2 SOST SOWAHD SOX10 SOX11 SOX12 SOX13 SOX15 SOX17 SOX18 SOX21 SOX3 SOX9 SP1 SP4 SP5 SP8 SP9 SPACDR SPAG1
SPAG17 SPAG4 SPAG7 SPAG8 SPAG9 SPARC SPART-AS1 SPAST SPATA17 SPATA18 SPATA2 SPATA20 SPATA24 SPATA2L SPATA31E1 SPATA6 SPATA6L SPATS2 SPC24 SPDL1 SPECC1 SPECC1L SPEF1 SPEF2 SPEG
SPG11 SPG7 SPHK1 SPHK2 SPIDR SPIN1 SPIN2B SPINDOC SPIRE1 SPMIP4 SPNS1 SPOCD1 SPOCK1 SPON1 SPP1 SPPL3 SPR SPRED1 SPRR1B SPRR2A SPRY1 SPRY2 SPRY4 SPRYD4 SPRYD7
SPSB2 SPSB3 SPSB4 SPTB SPTBN5 SPTLC2 SPTSSB SQLE SQOR SRA1 SRBD1 SRC SRCIN1 SRD5A1 SRD5A3 SRF SRGAP1 SRGAP3 SRM SRP54 SRP9 SRPK2 SRPK3 SRPX SRRM1
SRRM3 SRRM4 SRRT SRSF1 SRSF10 SRSF2 SRSF3 SRSF4 SRSF8 SRSF9 SRXN1 SS18L1 SSBP1 SSBP3 SSBP4 SSH2 SSNA1 SSR4 SSRP1 SSTR1 SSTR5 SSU72 SSX2IP ST13 ST13P4
ST3GAL2 ST3GAL4 ST3GAL5 ST6GAL1 ST6GALNAC2 ST6GALNAC4 ST6GALNAC5 ST8SIA1 ST8SIA6 STAB2 STAG1 STAG2 STAG3L4 STAM2 STAMBP STAMBPL1 STARD10 STARD3 STARD3NL STARD7 STARD8 STAT6 STAU2 STBD1 STC2
STEAP1 STEAP1B STEAP2 STIM1 STIM2 STIMATE STIMATE-MUSTN1 STING1 STIP1 STK10 STK11 STK16 STK17A STK17B STK24 STK25 STK3 STK32B STK38L STK39 STK4 STKLD1 STMN1 STMP1 STN1
STOML1 STON1 STON1-GTF2A1L STOX1 STPG1 STPG2 STRA13 STRADB STRBP STRN STT3B STUB1 STUM STX10 STX11 STX16 STX16-NPEPL1 STX17 STX2 STX3 STX6 STX8 STXBP1 STXBP3 STYK1
STYX SUB1 SUDS3 SUFU SUGCT SUGP1 SUGT1 SUGT1P3 SULF2 SULT6B1 SUMF2 SUMO2 SUN1 SUN5 SUOX SUPT3H SUPT7L SURF1 SURF2 SURF4 SUSD2 SUSD6 SUZ12P1 SV2B SVIL
SVIP SWAP70 SYAP1 SYCP2L SYDE2 SYK SYMPK SYN1 SYN3 SYNE1 SYNE2 SYNGR1 SYNJ1 SYNJ2 SYNM SYNPO2 SYNRG SYPL1 SYPL2 SYS1 SYS1-DBNDD2 SYT11 SYT12 SYT17 SYT7
SYT8 SYTL2 SZRD1 TAB1 TAB2 TACC3 TACR1 TADA1 TADA2A TADA2B TAF10 TAF12 TAF13 TAF15 TAF1B TAF1C TAF3 TAF5 TAF6L TAF7 TAFA2 TAFA3 TAGLN TAGLN2 TALDO1
TAMM41 TANGO6 TAPT1 TARBP1 TARBP2 TARS2 TAS1R1 TASOR TASOR2 TATDN1 TATDN2 TAX1BP3 TBC1D10A TBC1D10B TBC1D14 TBC1D2 TBC1D20 TBC1D21 TBC1D24 TBC1D25 TBC1D2B TBC1D4 TBC1D8 TBC1D9 TBC1D9B
TBCA TBCB TBCC TBCE TBL1X TBL2 TBPL1 TBPL2 TBX1 TBX10 TBX18 TBX2 TBX21 TBX3 TBX6 TCAF1 TCAM1P TCEA2 TCEAL1 TCERG1 TCERG1L TCF12 TCF21 TCF3 TCF7L1
TCFL5 TCHP TCN2 TCP11 TCP11L1 TCTN3 TDG TDP1 TDP2 TDRD3 TDRD7 TDRKH TEAD2 TEAD3 TEC TEDC1 TEF TEKT4 TELO2 TEN1 TEN1-CDK3 TENM4 TENT4B TENT5A TEP1
TERC TERF2 TES TESC TESK1 TESK2 TEX22 TEX26 TEX261 TEX264 TEX35 TEX55 TFAM TFAP2C TFAP4 TFE3 TFEB TFG TFIP11 TFPI2 TGFA TGFB1 TGFB1I1 TGFB2 TGFB3
TGFBI TGFBR1 TGFBR2 TGM2 TH THAP10 THAP11 THAP12 THAP2 THAP7 THAP7-AS1 THAP8 THBD THBS1 THBS3 THEM4 THEM6 THOC2 THOC5 THRA THRAP3 THRB THSD1P1 THSD7A THUMPD1
THYN1 TIAM1 TICAM2 TIGD1 TIGD2 TIGD3 TIGD4 TIGD5 TIGD6 TIGD7 TIMCC TIMM13 TIMM22 TIMM44 TIMM8B TIMP2 TINCR TINF2 TIPARP TIPARP-AS1 TIPE2 TIPRL TJP1 TJP2 TK1
TK2 TKFC TLCD1 TLCD3B TLCD4-RWDD3 TLCD5 TLE1 TLE3 TLE4 TLE5 TLL2 TLN1 TLN2 TLR1 TLR10 TLR3 TLR5 TLR6 TLX3 TM4SF18 TM4SF20 TM7SF2 TM7SF3 TMBIM1 TMBIM4
TMBIM6 TMC7 TMCC2 TMCC3 TMCO1 TMCO4 TMCO6 TMED1 TMED3 TMED5 TMED8 TMEFF1 TMEFF2 TMEM102 TMEM106A TMEM106C TMEM109 TMEM11 TMEM114 TMEM116 TMEM120A TMEM121 TMEM121B TMEM123 TMEM127
TMEM128 TMEM129 TMEM130 TMEM131L TMEM132A TMEM134 TMEM135 TMEM141 TMEM144 TMEM145 TMEM14A TMEM150A TMEM150C TMEM158 TMEM161A TMEM164 TMEM165 TMEM167B TMEM170A TMEM175 TMEM179B TMEM18 TMEM184A TMEM184B TMEM184C
TMEM185A TMEM185B TMEM192 TMEM198 TMEM200B TMEM200C TMEM201 TMEM204 TMEM205 TMEM208 TMEM216 TMEM219 TMEM221 TMEM222 TMEM229A TMEM229B TMEM230 TMEM232 TMEM234 TMEM237 TMEM238 TMEM242 TMEM243 TMEM250 TMEM253
TMEM255A TMEM255B TMEM256 TMEM256-PLSCR3 TMEM258 TMEM260 TMEM263 TMEM266 TMEM267 TMEM272 TMEM31 TMEM33 TMEM35B TMEM38A TMEM39A TMEM39B TMEM41A TMEM41B TMEM42 TMEM43 TMEM44 TMEM47 TMEM50A TMEM50B TMEM51
TMEM51-AS1 TMEM60 TMEM63A TMEM63B TMEM64 TMEM65 TMEM69 TMEM74B TMEM79 TMEM80 TMEM82 TMEM92 TMEM95 TMEM97 TMOD1 TMOD4 TMPO TMPRSS9 TMSB10 TMSB15A TMSB15B TMT1B TMTC2 TMTC4 TMUB1
TMX1 TMX4 TNFAIP2 TNFAIP3 TNFAIP8 TNFAIP8L2-SCNM1 TNFRSF10B TNFRSF10C TNFRSF10D TNFRSF11A TNFRSF12A TNFRSF13C TNFRSF14 TNFRSF19 TNFRSF21 TNFRSF9 TNFSF12 TNFSF12-TNFSF13 TNIK TNIP2 TNK2 TNKS2 TNNI2 TNNT2 TNNT3
TNPO1 TNR TNRC18 TNS1 TNS2 TNS3 TNS4 TOLLIP TOM1L1 TOMM20L TOMM22 TOMM40 TOMM40L TOMM6 TOMM7 TONSL TOR1AIP1 TOR2A TOR4A TOX TOX3 TOX4 TP53 TP53BP1 TP53BP2
TP53I11 TP53I13 TP53I3 TP53INP2 TP53RK TP53TG1 TPBG TPCN1 TPD52L1 TPD52L2 TPGS1 TPGS2 TPH2 TPI1 TPM1 TPM4 TPMT TPP1 TPPP3 TPR TPRA1 TPST1 TPT1 TPTE2P1 TPTE2P6
TPX2 TRA2A TRA2B TRABD TRABD2A TRADD TRAF1 TRAF4 TRAF6 TRAK2 TRAM1 TRAM1L1 TRAM2 TRANK1 TRAPPC1 TRAPPC10 TRAPPC11 TRAPPC12 TRAPPC14 TRAPPC2L TRAPPC3 TRAPPC5 TRAPPC6A TRAPPC9 TREH
TREX1 TRHDE TRIB1 TRIB2 TRIB3 TRIL TRIM11 TRIM13 TRIM14 TRIM17 TRIM24 TRIM3 TRIM4 TRIM45 TRIM46 TRIM47 TRIM5 TRIM58 TRIM61 TRIM62 TRIM65 TRIM8 TRIO TRIOBP TRIP10
TRIR TRMO TRMT112 TRMT2A TRNP1 TRO TRPC3 TRPC4 TRPC4AP TRPC6 TRPC7 TRPM7 TRPM8 TRPT1 TRPV2 TRRAP TSACC TSC2 TSC22D1 TSC22D2 TSC22D3 TSC22D4 TSEN2 TSEN34 TSEN54
TSFM TSGA10 TSHR TSKS TSKU TSLIG3A TSLIG3B TSLIG3C TSNAXIP1 TSPAN1 TSPAN11 TSPAN12 TSPAN14 TSPAN15 TSPAN16 TSPAN17 TSPAN2 TSPAN33 TSPAN5 TSPAN6 TSPOAP1 TSPYL1 TSPYL6 TSR1 TSR2
TSSC4 TSSK3 TSSK6 TST TSTD2 TTBK2 TTC12 TTC13 TTC19 TTC21B TTC22 TTC27 TTC28-AS1 TTC3 TTC31 TTC33 TTC39A TTC39B TTC5 TTC7A TTC7B TTC9B TTC9C TTLL1 TTLL11
TTLL12 TTLL3 TTLL4 TTPAL TTYH2 TUBA1B TUBA1C TUBB2A TUBB4B TUBB6 TUBE1 TUBG1 TUBGCP3 TUBGCP4 TUBGCP5 TUFM TUG1 TULP2 TULP3 TUT4 TWF1 TWF2 TWIST1 TWIST2 TWSG1
TXLNA TXNDC16 TXNDC9 TXNL4A TXNRD1 TXNRD2 TXNRD3 TYMS TYMSOS TYRO3 TYSND1 TYW1 TYW1B TYW2 TYW3 TYW5 U2AF1 U2AF1L4 U2AF2 UBA6 UBAC1 UBAC2 UBAC2-AS1 UBALD1 UBASH3B
UBC UBE2A UBE2D1 UBE2D3 UBE2D4 UBE2E3 UBE2F UBE2F-SCLY UBE2G2 UBE2K UBE2L6 UBE2N UBE2O UBE2Q1 UBE2Q2P1 UBE2R2 UBE2T UBE2W UBE2Z UBE3A UBE3C UBE3D UBE4B UBFD1 UBIAD1
UBL7 UBN1 UBP1 UBQLN2 UBQLN4 UBR2 UBR3 UBR5 UBR7 UBTD2 UBTF UBXN1 UBXN2B UBXN4 UBXN6 UCHL3 UCHL5 UCK1 UCK2 UCKL1 UCN2 UFD1 UGCG UGDH UGP2
UGT1A5 UIMC1 ULBP3 ULK2 ULK3 UMODL1-AS1 UNC13B UNC13D UNC45A UNC50 UNC5B UNC5CL UNC79 UNK UNKL UPF1 UPK2 UPK3A UPP1 UPRT UQCC2 UQCC4 UQCR11 UQCRB UQCRC1
UQCRH UQCRQ URGCP URI1 URM1 USB1 USF2 USF3 USH1G USO1 USP1 USP12 USP13 USP15 USP16 USP2 USP20 USP21 USP22 USP25 USP27X USP3 USP32 USP38 USP4
USP42 USP43 USP45 USP47 USP48 USP49 USP51 USP53 USP7 USPL1 UST UTP11 UTP23 UTP25 UTP3 UTP6 UVRAG UVSSA VANGL1 VAPB VASH1 VASP VAV1 VAV2 VBP1
VCF1 VCF2 VCL VCP VDR VEGFA VEGFB VEGFC VEGFD VEZF1 VEZT VGLL2 VGLL3 VILL VIM VIP VIPAS39 VIRMA VIT VKORC1 VLDLR VMA12 VMA22 VMO1 VNN1
VNN3P VOPP1 VPS13A VPS13C VPS13D VPS18 VPS25 VPS26A VPS35 VPS35L VPS36 VPS37A VPS37C VPS37D VPS4A VPS4B VPS54 VPS8 VSIG10L VSIR VSTM2B VSTM2L VSTM4 VSX1 VTA1
VTI1A VTI1B VTRNA1-2 VTRNA2-1 VWA5B2 VWCE WAC WAPL WARS1 WARS2 WASF1 WASL WBP2 WBP4 WDFY2 WDFY3 WDFY3-AS2 WDHD1 WDR18 WDR19 WDR25 WDR3 WDR33 WDR38 WDR41
WDR44 WDR5 WDR53 WDR54 WDR6 WDR62 WDR70 WDR73 WDR81 WDR82 WDR88 WDR89 WDR90 WDR91 WDR97 WFDC10A WFDC2 WFDC9 WFS1 WHAMM WHAMMP3 WHRN WIF1 WIPF1 WIPF2
WLS WNK1 WNT1 WNT10B WNT11 WNT2B WNT4 WNT5A WNT7A WNT7B WNT9A WRAP73 WRNIP1 WSCD1 WWC1 WWC2 WWC2-AS2 WWC3 WWOX WWTR1-AS1 XCL1 XDH XKR4 XKR5 XKR6
XKR8 XKR9 XPNPEP3 XPR1 XRCC5 XRCC6 XRN2 XTBD1 XXYLT1 XYLB YAF2 YAP1 YARS2 YBEY YBX3P1 YDJC YIF1A YIPF6 YJU2 YKT6 YLPM1 YME1L1 YOD1 YPEL2 YPEL5
YRDC YTHDC2 YTHDF1 YTHDF2 YWHAG YWHAH YWHAH-AS1 YY1 ZAR1L ZBBX ZBED3 ZBED5 ZBED6 ZBTB11 ZBTB17 ZBTB21 ZBTB33 ZBTB34 ZBTB39 ZBTB4 ZBTB40 ZBTB42 ZBTB47 ZBTB48 ZBTB7B
ZBTB8A ZC3H10 ZC3H12C ZC3H13 ZC3H14 ZC3H6 ZC3H7A ZC3H7B ZC3HAV1 ZC4H2 ZCCHC17 ZCCHC18 ZCCHC2 ZCCHC24 ZCCHC3 ZCCHC4 ZCCHC8 ZCCHC9 ZDHHC1 ZDHHC13 ZDHHC14 ZDHHC16 ZDHHC18 ZDHHC2 ZDHHC22
ZDHHC5 ZDHHC6 ZDHHC7 ZDHHC8BP ZEB1 ZEB1-AS1 ZEB2 ZEB2-AS1 ZFAND2B ZFAND4 ZFAND5 ZFAND6 ZFAS1 ZFC3H1 ZFHX3 ZFP14 ZFP30 ZFP36L1 ZFP36L2 ZFP42 ZFP64 ZFP69 ZFP69B ZFP91 ZFP91-CNTF
ZFPM1 ZFTA ZFTRAF1 ZFX ZFYVE1 ZFYVE16 ZFYVE28 ZFYVE9 ZGPAT ZGRF1 ZHX1 ZHX1-C8orf76 ZHX2 ZKSCAN2 ZKSCAN5 ZKSCAN7 ZMIZ1 ZMYM2 ZMYM3 ZMYM5 ZMYM6 ZMYND10 ZMYND11 ZMYND19 ZNF114
ZNF134 ZNF14 ZNF142 ZNF148 ZNF180 ZNF184 ZNF185 ZNF20 ZNF202 ZNF212 ZNF219 ZNF22 ZNF22-AS1 ZNF221 ZNF224 ZNF236 ZNF25 ZNF251 ZNF256 ZNF264 ZNF266 ZNF274 ZNF277 ZNF280B ZNF280C
ZNF282 ZNF284 ZNF3 ZNF319 ZNF326 ZNF335 ZNF337 ZNF33A ZNF341 ZNF346 ZNF354A ZNF354B ZNF362 ZNF367 ZNF383 ZNF384 ZNF385D ZNF394 ZNF398 ZNF41 ZNF416 ZNF417 ZNF425 ZNF429 ZNF436
ZNF436-AS1 ZNF438 ZNF440 ZNF442 ZNF443 ZNF449 ZNF45 ZNF460 ZNF462 ZNF469 ZNF48 ZNF480 ZNF487 ZNF491 ZNF502 ZNF503 ZNF503-AS1 ZNF503-AS2 ZNF521 ZNF525 ZNF526 ZNF540 ZNF544 ZNF548 ZNF551
ZNF554 ZNF555 ZNF559 ZNF559-ZNF177 ZNF560 ZNF564 ZNF568 ZNF576 ZNF580 ZNF582 ZNF584 ZNF585B ZNF589 ZNF592 ZNF593 ZNF594 ZNF598 ZNF607 ZNF608 ZNF611 ZNF616 ZNF618 ZNF620 ZNF621 ZNF627
ZNF638 ZNF639 ZNF646 ZNF664 ZNF664-RFLNA ZNF668 ZNF670 ZNF670-ZNF695 ZNF674 ZNF684 ZNF687 ZNF689 ZNF69 ZNF691 ZNF696 ZNF697 ZNF70 ZNF700 ZNF701 ZNF702P ZNF703 ZNF706 ZNF737 ZNF74 ZNF740
ZNF746 ZNF747 ZNF75A ZNF75D ZNF76 ZNF761 ZNF763 ZNF765 ZNF767P ZNF768 ZNF771 ZNF772 ZNF775 ZNF777 ZNF778 ZNF781 ZNF783 ZNF785 ZNF786 ZNF787 ZNF788P ZNF789 ZNF79 ZNF8 ZNF800
ZNF804A ZNF808 ZNF814 ZNF821 ZNF827 ZNF829 ZNF833P ZNF843 ZNF860 ZNF878 ZNF883 ZNF90 ZNFX1 ZNHIT1 ZNHIT2 ZNHIT6 ZNRD2 ZNRF1 ZNRF2 ZNRF2P2 ZNRF3 ZPBP ZRANB2 ZRANB3 ZSCAN10
ZSCAN12 ZSCAN2 ZSCAN20 ZSCAN21 ZSCAN25 ZSCAN29 ZSWIM4 ZSWIM6 ZSWIM7 ZSWIM8 ZW10 ZXDC ZYG11A ZYX ZZZ3

Gene set: CTCF_IMR-90_hg19_1
